GO term: GPI anchor binding
Species: Mus musculus
Database: Gene Ontology annotations
Description: Binding to a glycosylphosphatidylinositol anchor. GPI anchors serve to attach membrane proteins to the lipid bilayer of cell membranes.
Identifier: GO:0034235
Synonyms: glycosylphosphatidylinositol binding
Parent terms: is a phospholipid binding; is a glycolipid binding
Aspect: molecular function
Evidence codes: IEA electronic annotation; ISO sequence orthology; ISS sequence or structural similarity; TAS traceable author statement

Genes annotated directly (6):
- Pigt (phosphatidylinositol glycan anchor biosynthesis, class T): enables, IEA; ISO
- Vnn1 (vanin 1): enables, TAS PMID:8934567
- Thy1 (thymus cell antigen 1, theta): enables, ISS; ISO
- Dpep1 (dipeptidase 1): enables, ISS
- Pigu (phosphatidylinositol glycan anchor biosynthesis, class U): contributes to, ISO | enables, ISO
- Gpaa1 (GPI anchor attachment protein 1): contributes to, ISS; ISO | enables, ISS; IEA; ISO

Genes annotated directly: enables, ISO (4):
- Ceacam2 (CEA cell adhesion molecule 2)
- Fcgr4 (Fc receptor, IgG, low affinity IV)
- Raet1d (retinoic acid early transcript delta)
- Ulbp1 (UL16 binding protein 1)
